Disease: Spastic paraplegia 11, autosomal recessive
Species: Homo sapiens
Database: DisGeNET, all sources
UMLS: C1858479
Class: Disease or Syndrome

Score 0.3 or more (1):
SPG11

Score below 0.1, mostly text-mined (8):
PRKN, PLA2G6, PRKRA, ATP13A2, ZFYVE26, FBXO7, PANK1, PANK2
